Organism: Homo sapiens
Source: DrugCentral

Targets (4):
- CHRM1 (cholinergic receptor muscarinic 1): allosteric modulator; pKd 5.1; gpcr
- CHRM2 (cholinergic receptor muscarinic 2): allosteric modulator; pKd 4.2; gpcr
- CHRM3 (cholinergic receptor muscarinic 3): allosteric modulator; pKd 5.2; gpcr
- CHRM4 (cholinergic receptor muscarinic 4): allosteric modulator; pKd 4.6; gpcr

Compound: vinburnine
